PRAP1 (Homo sapiens): relations recorded in curated interaction databases

PRAP1 interacts with AHNAK2 (IntAct/BioGRID) [PMID 32296183]; ASPH (IntAct/BioGRID) [PMID 32296183]; CD48 (IntAct/BioGRID) [PMID 26186194, 28514442, 33961781]; CEP19 (IntAct/BioGRID) [PMID 32296183]; GRB2 (IntAct/BioGRID) [PMID 18230642, 18624398]; HSPA5 (BioGRID) [PMID 33961781]; HSPA6 (IntAct/BioGRID) [PMID 32296183]; IGHA1 (IntAct) [PMID 28514442]; LACRT (IntAct/BioGRID) [PMID 26186194, 28514442, 33961781]; LTF (IntAct/BioGRID) [PMID 28514442]; MEOX2 (BioGRID) [PMID 32296183]; MEP1B (IntAct) [PMID 27180358]; MRFAP1 (IntAct/BioGRID) [PMID 32296183]; PPIA (BioGRID) [PMID 26186194, 28514442]; SGTA (IntAct/BioGRID) [PMID 25416956, 32296183]; SGTB (IntAct/BioGRID) [PMID 32296183]; UBQLN1 (IntAct/BioGRID) [PMID 21516116, 25416956, 32296183]; UBQLN2 (IntAct/BioGRID) [PMID 32296183].